Set: MP_DECREASED_CIRCULATING_INTERLEUKIN_10_LEVEL
Species: Mus musculus
Database: MSigDB 2026.2.Mm, Mammalian Phenotype Ontology
Description: reduction in the amount in the blood of a cytokine produced by a variety of cell types, including T-cells, monocytes, dendritic cells and epithelial cells that exerts a variety of effects on immunoregulation and inflammation
Exact source: MP:0008594

Members (7):
- Adamdec1 (ADAM-like, decysin 1)
- Cd19 (CD19 antigen)
- Hdac6 (histone deacetylase 6)
- Il10 (interleukin 10)
- Ldlr (low density lipoprotein receptor)
- Mmp9 (matrix metallopeptidase 9)
- Myd88 (myeloid differentiation primary response gene 88)
